Transcription factor: Dr1 (down-regulator of transcription 1)
Species: Mus musculus
Database: TransmiR v3, ChIP-seq

Level 1: binding at a predicted promoter (165):
mmu-mir-136, mmu-mir-1901, mmu-mir-17, mmu-mir-380, mmu-mir-8113, mmu-mir-19b-1, mmu-mir-5620, mmu-mir-12203, mmu-mir-3471-1, mmu-mir-6981, mmu-mir-1953, mmu-mir-181b-2, mmu-mir-128-2, mmu-mir-7235, mmu-mir-379, mmu-mir-212, mmu-mir-3083b, mmu-mir-6537, mmu-mir-132, mmu-mir-434, mmu-mir-219a-1, mmu-mir-432, mmu-mir-3473b, mmu-mir-7088, mmu-mir-804,
mmu-mir-329, mmu-mir-3080, mmu-mir-5615-1, mmu-mir-6420, mmu-mir-137, mmu-mir-125b-2, mmu-mir-3065, mmu-mir-484, mmu-mir-615, mmu-mir-7686, mmu-mir-12181, mmu-mir-1932, mmu-mir-181a-2, mmu-mir-3089, mmu-mir-511, mmu-mir-10a, mmu-mir-1895, mmu-mir-8091, mmu-mir-7011, mmu-mir-3079, mmu-mir-28b, mmu-mir-6336, mmu-mir-12206, mmu-mir-202, mmu-mir-1197,
mmu-mir-935, mmu-mir-12193, mmu-mir-6339, mmu-mir-135a-2, mmu-mir-6546, mmu-mir-6347, mmu-mir-1903, mmu-mir-3057, mmu-mir-5129, mmu-mir-18a, mmu-mir-1231, mmu-mir-7671, mmu-mir-6397, mmu-mir-12180, mmu-mir-20a, mmu-mir-7025, mmu-mir-323, mmu-mir-199a-1, mmu-mir-204, mmu-mir-9b-1, mmu-mir-758, mmu-mir-8110, mmu-mir-7040, mmu-mir-12201, mmu-mir-690,
mmu-mir-129b, mmu-mir-3473c, mmu-mir-3105, mmu-mir-383, mmu-mir-8111, mmu-mir-6369, mmu-mir-196b, mmu-mir-718, mmu-mir-695, mmu-mir-6980, mmu-mir-1970b, mmu-mir-21a, mmu-mir-6408, mmu-mir-7048, mmu-mir-301a, mmu-mir-762, mmu-mir-7239, mmu-mir-12197, mmu-mir-1946b, mmu-mir-1905, mmu-mir-12186, mmu-mir-12179, mmu-mir-701, mmu-mir-126a, mmu-mir-12205,
mmu-mir-92a-1, mmu-mir-7240, mmu-mir-6409, mmu-mir-1945, mmu-mir-9-2, mmu-mir-1963, mmu-mir-5627, mmu-mir-12194, mmu-mir-8105, mmu-mir-203b, mmu-mir-21c, mmu-mir-1970c, mmu-mir-5126, mmu-mir-124-1, mmu-mir-3083, mmu-mir-1271, mmu-mir-411, mmu-mir-5135, mmu-mir-3073b, mmu-mir-486a, mmu-mir-8120, mmu-mir-219b, mmu-mir-6376, mmu-mir-12185, mmu-mir-7656,
mmu-mir-5104b, mmu-mir-6906, mmu-mir-7007, mmu-mir-1191b, mmu-mir-9b-3, mmu-mir-3086, mmu-mir-1941, mmu-mir-497b, mmu-mir-7229, mmu-mir-9718, mmu-mir-124-2, mmu-mir-6402, mmu-mir-19a, mmu-mir-5136, mmu-mir-138-2, mmu-mir-5119, mmu-mir-7688, mmu-mir-692-2, mmu-mir-3078, mmu-mir-9b-2, mmu-mir-12188, mmu-mir-1956, mmu-mir-3963, mmu-mir-2136, mmu-mir-1900,
mmu-mir-483, mmu-mir-6236, mmu-mir-7012, mmu-mir-187, mmu-mir-707, mmu-mir-299a, mmu-mir-12191, mmu-mir-12202, mmu-mir-8109, mmu-mir-378b, mmu-mir-7085, mmu-mir-101c, mmu-mir-7685, mmu-mir-12192, mmu-mir-12200

Level 2: binding at a promoter supported by high-throughput data (648):
mmu-let-7a-1, mmu-let-7b, mmu-let-7c-2, mmu-let-7d, mmu-let-7e, mmu-let-7f-1, mmu-let-7f-2, mmu-let-7g, mmu-let-7i, mmu-mir-101a, mmu-mir-101b, mmu-mir-103-1, mmu-mir-103-2, mmu-mir-106a, mmu-mir-106b, mmu-mir-107, mmu-mir-10b, mmu-mir-1190, mmu-mir-1191a, mmu-mir-1192, mmu-mir-1199, mmu-mir-1224, mmu-mir-124-3, mmu-mir-1247, mmu-mir-1249,
mmu-mir-125a, mmu-mir-128-1, mmu-mir-129-1, mmu-mir-1291, mmu-mir-1306, mmu-mir-130a, mmu-mir-130b, mmu-mir-133a-2, mmu-mir-135b, mmu-mir-139, mmu-mir-140, mmu-mir-141, mmu-mir-147, mmu-mir-148a, mmu-mir-148b, mmu-mir-149, mmu-mir-151, mmu-mir-152, mmu-mir-153, mmu-mir-155, mmu-mir-15a, mmu-mir-15b, mmu-mir-16-1, mmu-mir-16-2, mmu-mir-1668,
mmu-mir-181c, mmu-mir-181d, mmu-mir-182, mmu-mir-183, mmu-mir-1839, mmu-mir-1843a, mmu-mir-1843b, mmu-mir-185, mmu-mir-186, mmu-mir-188, mmu-mir-1892, mmu-mir-1893, mmu-mir-1894, mmu-mir-1898, mmu-mir-18b, mmu-mir-1902, mmu-mir-1907, mmu-mir-191, mmu-mir-1927, mmu-mir-1929, mmu-mir-1930, mmu-mir-1931, mmu-mir-1933, mmu-mir-1934, mmu-mir-1936,
mmu-mir-1938, mmu-mir-193a, mmu-mir-193b, mmu-mir-1942, mmu-mir-1943, mmu-mir-1947, mmu-mir-1948, mmu-mir-1949, mmu-mir-1950, mmu-mir-1951, mmu-mir-1954, mmu-mir-1955, mmu-mir-1957a, mmu-mir-1958, mmu-mir-1960, mmu-mir-1962, mmu-mir-1966, mmu-mir-1967, mmu-mir-1968, mmu-mir-1981, mmu-mir-1982, mmu-mir-199b, mmu-mir-19b-2, mmu-mir-1a-1, mmu-mir-1b,
mmu-mir-200c, mmu-mir-203, mmu-mir-207, mmu-mir-20b, mmu-mir-210, mmu-mir-2137, mmu-mir-218-1, mmu-mir-218-2, mmu-mir-219a-2, mmu-mir-219c, mmu-mir-21b, mmu-mir-22, mmu-mir-224, mmu-mir-23a, mmu-mir-23b, mmu-mir-24-1, mmu-mir-24-2, mmu-mir-25, mmu-mir-26a-1, mmu-mir-26a-2, mmu-mir-26b, mmu-mir-27a, mmu-mir-27b, mmu-mir-2861, mmu-mir-28a,
mmu-mir-297a-2, mmu-mir-297a-3, mmu-mir-297a-4, mmu-mir-297b, mmu-mir-297c, mmu-mir-29b-2, mmu-mir-29c, mmu-mir-301b, mmu-mir-3058, mmu-mir-3060, mmu-mir-3061, mmu-mir-3062, mmu-mir-3063, mmu-mir-3064, mmu-mir-3066, mmu-mir-3067, mmu-mir-3068, mmu-mir-3069, mmu-mir-3075, mmu-mir-3076, mmu-mir-3077, mmu-mir-3081, mmu-mir-3082, mmu-mir-3084-1, mmu-mir-3084-2,
mmu-mir-3087, mmu-mir-3088, mmu-mir-3091, mmu-mir-3092, mmu-mir-3093, mmu-mir-3094, mmu-mir-3095, mmu-mir-3097, mmu-mir-3098, mmu-mir-3099, mmu-mir-30a, mmu-mir-30c-1, mmu-mir-30c-2, mmu-mir-30d, mmu-mir-30e, mmu-mir-31, mmu-mir-3101, mmu-mir-3102, mmu-mir-3103, mmu-mir-3104, mmu-mir-3106, mmu-mir-3108, mmu-mir-3109, mmu-mir-3112, mmu-mir-3113,
mmu-mir-3154, mmu-mir-32, mmu-mir-320, mmu-mir-322, mmu-mir-324, mmu-mir-326, mmu-mir-33, mmu-mir-330, mmu-mir-331, mmu-mir-335, mmu-mir-338, mmu-mir-339, mmu-mir-340, mmu-mir-342, mmu-mir-343, mmu-mir-345, mmu-mir-346, mmu-mir-3473a, mmu-mir-3473d, mmu-mir-3473e, mmu-mir-3473f, mmu-mir-3473g, mmu-mir-3474, mmu-mir-34b, mmu-mir-34c,
mmu-mir-350, mmu-mir-351, mmu-mir-3535, mmu-mir-3547, mmu-mir-3569, mmu-mir-3572, mmu-mir-3618, mmu-mir-362, mmu-mir-3620, mmu-mir-363, mmu-mir-365-1, mmu-mir-375, mmu-mir-378a, mmu-mir-3960, mmu-mir-3967, mmu-mir-3971, mmu-mir-423, mmu-mir-425, mmu-mir-449a, mmu-mir-449b, mmu-mir-449c, mmu-mir-450a-1, mmu-mir-450a-2, mmu-mir-450b, mmu-mir-452,
mmu-mir-455, mmu-mir-466a, mmu-mir-466b-1, mmu-mir-466b-2, mmu-mir-466b-3, mmu-mir-466b-4, mmu-mir-466b-5, mmu-mir-466b-6, mmu-mir-466b-7, mmu-mir-466b-8, mmu-mir-466c-1, mmu-mir-466c-2, mmu-mir-466c-3, mmu-mir-466d, mmu-mir-466e, mmu-mir-466f-1, mmu-mir-466f-2, mmu-mir-466f-3, mmu-mir-466g, mmu-mir-466h, mmu-mir-466l, mmu-mir-466m, mmu-mir-466n, mmu-mir-466o, mmu-mir-466p,
mmu-mir-466q, mmu-mir-467a-1, mmu-mir-467a-10, mmu-mir-467a-2, mmu-mir-467a-3, mmu-mir-467a-4, mmu-mir-467a-5, mmu-mir-467a-6, mmu-mir-467a-7, mmu-mir-467a-8, mmu-mir-467a-9, mmu-mir-467b, mmu-mir-467c, mmu-mir-467d, mmu-mir-467e, mmu-mir-486b, mmu-mir-488, mmu-mir-489, mmu-mir-491, mmu-mir-500, mmu-mir-501, mmu-mir-503, mmu-mir-504, mmu-mir-5046, mmu-mir-505,
mmu-mir-5098, mmu-mir-5100, mmu-mir-5101, mmu-mir-5106, mmu-mir-5113, mmu-mir-5114, mmu-mir-5116, mmu-mir-5120, mmu-mir-5121, mmu-mir-5122, mmu-mir-5123, mmu-mir-5125, mmu-mir-5128, mmu-mir-5130, mmu-mir-5131, mmu-mir-5132, mmu-mir-5133, mmu-mir-5134, mmu-mir-532, mmu-mir-542, mmu-mir-546, mmu-mir-551b, mmu-mir-5616, mmu-mir-5617, mmu-mir-5618,
mmu-mir-5619, mmu-mir-5621, mmu-mir-5622, mmu-mir-5623, mmu-mir-5624, mmu-mir-5625, mmu-mir-5709, mmu-mir-5710, mmu-mir-574, mmu-mir-592, mmu-mir-598, mmu-mir-6241, mmu-mir-6335, mmu-mir-6345, mmu-mir-6352, mmu-mir-6353, mmu-mir-6371, mmu-mir-6374, mmu-mir-6384, mmu-mir-6387, mmu-mir-6391, mmu-mir-6392, mmu-mir-6394, mmu-mir-6399, mmu-mir-6400,
mmu-mir-6403, mmu-mir-6405, mmu-mir-6407, mmu-mir-6418, mmu-mir-6516, mmu-mir-652, mmu-mir-653, mmu-mir-6538, mmu-mir-6539, mmu-mir-6540, mmu-mir-6541, mmu-mir-664, mmu-mir-669a-1, mmu-mir-669a-10, mmu-mir-669a-11, mmu-mir-669a-12, mmu-mir-669a-2, mmu-mir-669a-3, mmu-mir-669a-4, mmu-mir-669a-5, mmu-mir-669a-6, mmu-mir-669a-7, mmu-mir-669a-8, mmu-mir-669a-9, mmu-mir-669b,
mmu-mir-669c, mmu-mir-669d, mmu-mir-669d-2, mmu-mir-669e, mmu-mir-669f, mmu-mir-669g, mmu-mir-669h, mmu-mir-669i, mmu-mir-669j, mmu-mir-669k, mmu-mir-669l, mmu-mir-669m-1, mmu-mir-669m-2, mmu-mir-669o, mmu-mir-669p-1, mmu-mir-669p-2, mmu-mir-671, mmu-mir-672, mmu-mir-675, mmu-mir-676, mmu-mir-6769b, mmu-mir-677, mmu-mir-678, mmu-mir-681, mmu-mir-686,
mmu-mir-687, mmu-mir-688, mmu-mir-6896, mmu-mir-6897, mmu-mir-6898, mmu-mir-6899, mmu-mir-6900, mmu-mir-6901, mmu-mir-6902, mmu-mir-6903, mmu-mir-6904, mmu-mir-6905, mmu-mir-6907, mmu-mir-6908, mmu-mir-6909, mmu-mir-6910, mmu-mir-6911, mmu-mir-6912, mmu-mir-6913, mmu-mir-6914, mmu-mir-6915, mmu-mir-6916, mmu-mir-6917, mmu-mir-6918, mmu-mir-6919,
mmu-mir-692-1, mmu-mir-6920, mmu-mir-6921, mmu-mir-6922, mmu-mir-6925, mmu-mir-6926, mmu-mir-6927, mmu-mir-6928, mmu-mir-6929, mmu-mir-693, mmu-mir-6930, mmu-mir-6931, mmu-mir-6932, mmu-mir-6933, mmu-mir-6934, mmu-mir-6935, mmu-mir-6936, mmu-mir-6937, mmu-mir-6938, mmu-mir-6939, mmu-mir-694, mmu-mir-6940, mmu-mir-6941, mmu-mir-6942, mmu-mir-6943,
mmu-mir-6944, mmu-mir-6945, mmu-mir-6946, mmu-mir-6947, mmu-mir-6948, mmu-mir-6950, mmu-mir-6951, mmu-mir-6952, mmu-mir-6953, mmu-mir-6954, mmu-mir-6955, mmu-mir-6956, mmu-mir-6958, mmu-mir-6959, mmu-mir-6960, mmu-mir-6961, mmu-mir-6962, mmu-mir-6963, mmu-mir-6964, mmu-mir-6965, mmu-mir-6966, mmu-mir-6967-1, mmu-mir-6967-2, mmu-mir-6968, mmu-mir-697,
mmu-mir-6970, mmu-mir-6971, mmu-mir-6973b, mmu-mir-6974, mmu-mir-6975, mmu-mir-6976, mmu-mir-6977, mmu-mir-6979, mmu-mir-6984, mmu-mir-6985, mmu-mir-6986, mmu-mir-6987, mmu-mir-6988, mmu-mir-6989, mmu-mir-6990, mmu-mir-6991, mmu-mir-6993, mmu-mir-6994, mmu-mir-6995, mmu-mir-6996, mmu-mir-6997, mmu-mir-6998, mmu-mir-6999, mmu-mir-700, mmu-mir-7000,
mmu-mir-7001, mmu-mir-7002, mmu-mir-7003, mmu-mir-7004, mmu-mir-7005, mmu-mir-7006, mmu-mir-7008, mmu-mir-7009, mmu-mir-7013, mmu-mir-7015, mmu-mir-7016, mmu-mir-7017, mmu-mir-7018, mmu-mir-7019, mmu-mir-702, mmu-mir-7020, mmu-mir-7021, mmu-mir-7022, mmu-mir-7023, mmu-mir-7024, mmu-mir-7026, mmu-mir-7027, mmu-mir-7028, mmu-mir-7029, mmu-mir-7030,
mmu-mir-7031, mmu-mir-7032, mmu-mir-7033, mmu-mir-7034, mmu-mir-7035, mmu-mir-7036a, mmu-mir-7036b, mmu-mir-7037, mmu-mir-7038, mmu-mir-7039, mmu-mir-704, mmu-mir-7041, mmu-mir-7042, mmu-mir-7043, mmu-mir-7044, mmu-mir-7045, mmu-mir-7046, mmu-mir-7047, mmu-mir-7049, mmu-mir-705, mmu-mir-7051, mmu-mir-7052, mmu-mir-7053, mmu-mir-7054, mmu-mir-7055,
mmu-mir-7056, mmu-mir-7057, mmu-mir-7058, mmu-mir-706, mmu-mir-7060, mmu-mir-7061, mmu-mir-7063, mmu-mir-7064, mmu-mir-7065, mmu-mir-7066, mmu-mir-7067, mmu-mir-7068, mmu-mir-7069, mmu-mir-7070, mmu-mir-7071, mmu-mir-7073, mmu-mir-7074, mmu-mir-7075, mmu-mir-7077, mmu-mir-7078, mmu-mir-7079, mmu-mir-708, mmu-mir-7080, mmu-mir-7081, mmu-mir-7082,
mmu-mir-7083, mmu-mir-7084, mmu-mir-7087, mmu-mir-7089, mmu-mir-709, mmu-mir-7090, mmu-mir-7091, mmu-mir-7092, mmu-mir-711, mmu-mir-7115, mmu-mir-7116, mmu-mir-7117, mmu-mir-7118, mmu-mir-7119, mmu-mir-717, mmu-mir-719, mmu-mir-721, mmu-mir-7212, mmu-mir-7213, mmu-mir-7219, mmu-mir-7224, mmu-mir-7225, mmu-mir-7226, mmu-mir-7227, mmu-mir-7231,
mmu-mir-7236, mmu-mir-7237, mmu-mir-7238, mmu-mir-7243, mmu-mir-744, mmu-mir-7578, mmu-mir-760, mmu-mir-761, mmu-mir-763, mmu-mir-7647, mmu-mir-7648, mmu-mir-7650, mmu-mir-7651, mmu-mir-7652, mmu-mir-7653, mmu-mir-7654, mmu-mir-7655, mmu-mir-7657, mmu-mir-7658, mmu-mir-7659, mmu-mir-7660, mmu-mir-7661, mmu-mir-7662, mmu-mir-7663, mmu-mir-7664,
mmu-mir-7665, mmu-mir-7666, mmu-mir-7667, mmu-mir-7668, mmu-mir-7669, mmu-mir-7670, mmu-mir-7672, mmu-mir-7673, mmu-mir-7674, mmu-mir-7675, mmu-mir-7677, mmu-mir-7682, mmu-mir-7687, mmu-mir-7a-1, mmu-mir-7a-2, mmu-mir-8090, mmu-mir-8092, mmu-mir-8093, mmu-mir-8094, mmu-mir-8095, mmu-mir-8097, mmu-mir-8098, mmu-mir-8100, mmu-mir-8101, mmu-mir-8102,
mmu-mir-8104, mmu-mir-8106, mmu-mir-8107, mmu-mir-8108, mmu-mir-8112, mmu-mir-8114, mmu-mir-8116, mmu-mir-8118, mmu-mir-872, mmu-mir-873a, mmu-mir-876, mmu-mir-877, mmu-mir-879, mmu-mir-9-1, mmu-mir-9-3, mmu-mir-92a-2, mmu-mir-92b, mmu-mir-93, mmu-mir-96, mmu-mir-9768, mmu-mir-9769, mmu-mir-98, mmu-mir-99b
